Organism: Homo sapiens
Source: Probes & Drugs

Targets (10):
- CYP2D6 (cytochrome P450 family 2 subfamily D member 6 (gene/pseudogene)): biochemical pActivity 5.4
- NOS1 (nitric oxide synthase 1): biochemical pActivity 7.54
- TDP1 (tyrosyl-DNA phosphodiesterase 1): biochemical pActivity 5.45
- TSHR (thyroid stimulating hormone receptor): biochemical pActivity 5.1
- BLM (BLM RecQ like helicase): biochemical pActivity 8.55
- NOS2 (nitric oxide synthase 2): inhibitor; biochemical pActivity 6.8; cellular pActivity 6.72
- NOS3 (nitric oxide synthase 3): inhibitor; biochemical pActivity 5.89; cellular pActivity 7.41
- LEF: biochemical pActivity 4.5
- CYP1A2 (cytochrome P450 family 1 subfamily A member 2): biochemical pActivity 4.4
- CYP2C19 (cytochrome P450 family 2 subfamily C member 19): biochemical pActivity 4.8

Compound: S-Ethylisothiourea
